Disease: mitochondrial complex IV deficiency nuclear type 3
Species: Drosophila melanogaster
Database: Alliance of Genome Resources disease annotations
Description: A COX deficiency, benign infantile mitochondrial myopathy that has material basis in homozygous or compound heterozygous mutation in the COX10 gene on chromosome 17p12.
Identifier: DOID:0070492
Synonyms: MC4DN3
Parent terms: is a autosomal recessive disease; is a COX deficiency, benign infantile mitochondrial myopathy
Evidence codes: IEA electronic annotation

Associated genes (1):
- Cox10 (Cytochrome c oxidase assembly factor 10): implicated via orthology, IEA based on COX10 (Hsa)
